Organism: Macaca mulatta
Source: Gene Ontology annotations
Aspect: biological process
Evidence codes: IEA electronic annotation

Genes annotated directly (1):
- C3 (complement C3): involved in, IEA

GO term: vertebrate eye-specific patterning
Early postnatal vertebrate developmental process, during which axons of retinal ganglion cells (RGCs), transmitting overlapping inputs from both eyes, segregate into distinct eye-specific non-overlapping regions in the dorsal lateral geniculate nucleus (dLGN) of the thalamus.
Identifier: GO:0150064
Synonyms: vertebrate eye-specific segregation
Parent terms: is a regionalization; part of central nervous system development; part of visual system development
